Organism: Homo sapiens
Source: ChEA3 tissue library, breast
Content: genes co-expressed with the factor in samples of this tissue

Co-expressed genes (300):
PCBD2, KCTD19, C2orf81, SCLY, HINFP, ZNF665, NANOG, PCDHB1, PGBD4, RPS6KA5, AC007040.11, RPLP0P2, CHST12, CA5A, MRPS5, KIR3DX1, RP11-111M22.2, OPA3, FEM1A, TCF23, ALG14, CDH8, TOGARAM2, SLC35E3, RNFT2,
SAG, KIF6, MORN3, PPP5D1P, SLC4A5, CNR2, ZNF850, SLFN12L, BORCS8, C2orf92, ABHD12B, MTRFR, SHISA9, CACNA1A, MTO1, C3orf62, KLRD1, RAD51D, MCF2L2, CHST6, TMEM192, CDKL5, ZNF506, ZNF891, ATXN3,
GABPB2, ZNF500, MYLK3, KCNMB1, WTIP, MIR9-1HG, CYP3A5, TCAF2, PSPN, YIPF4, CRYBB2P1, C15orf40, PDP2, KCNJ15, ZNF70, ZNF286B, CCDC180, ZBTB8A, ZNF793, NOS1, SCN3B, GEMIN6, ZNF383, TMEM231, AC156455.2,
GPC2, ZNF546, PDZD7, KCNA7, RP5-1000K24.2, ACOT11, RP11-44F14.1, OLA1P3, L2HGDH, ZNF154, NPFFR1, KHDC1, DRAXIN, ZKSCAN3, ZNF396, AC017081.1, AC017081.3, TRIM72, CLNK, SLC7A14, RP11-74M13.4, AL023806.1, GALR1, EXOSC6, CCDC122,
HYKK, C4orf36, CFAP69, MAPKAPK5, GMEB1, SMIM31, PCDHA4, NKAP, MPLKIP, TVP23C, AC008132.13, FAM228B, GSTO2, ZNF493, CSPG4P12, CYB5R5, ACBD7, ZNF765, PRKN, RP11-455G16.1, LRRC2, TMEM212, ZNF549, INMT, ZNF554,
PGM5P2, ABRAXAS1, ALG11, RASEF, GPALPP1, AC109486.1, TMEM236, WHAMM, ASB3, ZNF445, AP4S1, ZNF333, AC004813.1, PATE4, NOPCHAP1, DNAL1, CFAP221, CCDC30, PLCXD1, PSMG4, ZNF471, CSF2RA, SEPTIN7P2, HIF3A, IZUMO1,
ASTN2, LYRM7, ZNF674, DNAAF4, ATP6AP1L, CMSS1, ATP10B, AP1M1, LINC02210, SCAND2P, WDPCP, ORAI2, EYS, WDR31, HLA-DQA1, CYSLTR1, AL136097.1, RP11-646I6.3, GTF2IP7, SLC3A1, HERC2P8, FGF13, KPNA5, SULT1B1, ONECUT3,
METTL2B, C5AR2, KLHL33, CSMD1, CCDC144A, MS4A10, ORC4, AK9, FBXL18, FYB2, HERC2P5, RILPL1, RP11-15G8.1, ZNF519, KCNV1, XKR4, PGPEP1, LYRM4, SLC26A8, CFAP54, EFCAB5, EFCAB11, ZNF483, ZNF766, CCDC125,
RP11-153M7.3, SLC13A4, TRMT9B, CHRNA7, C13orf42, RP11-10O17.1, ACSF3, PARP15, PAAF1, KIAA1328, RP11-169L17.3, MEIOC, FAM9B, CTD-2311M21.2, ZNF562, INTU, RP11-402K9.1, USHBP1, CACNB4, ZNF713, ADAM32, ACTL11P, GTF2IRD2, DDX25, PKD1L2,
HNRNPA1P54, FAM241A, RP11-617J18.1, SPATA33, TMEM120B, XRCC2, MMS22L, TVP23A, MOGAT3, PRR3, ZNF20, UNC13C, EPPIN, FAAP24, LRRTM4, GNRHR2, SMAD2, ZNF670-ZNF695, ZNF714, MIPOL1, GSG1, TSLIG3C, HRH4, IDO2, SRGAP1,
HTN1, DAPK2, INO80C, SCAI, TIMM50, UNC80, SNX29P2, PPIAL4G, FKBP9P1, ATP9B, SLC38A6, UQCRHL, STK33, TEX35, DPY19L2P2, LRRC57, CABP1, RP11-307A17.2, RPAP2, ZDHHC24, CCT6B, TCEANC2, CLN5, NMNAT1, AL023875.1,
NEDD4, PNLIPRP1, GRAMD4P3, FBXO48, CSTPP1, MAB21L3, FRK, OPHN1, ST3GAL2, GYG2P1, LASP1NB, ADGRE2, GATAD1, AC008686.1, AF111168.1, GADL1, LINC02898, CTCFL, PROSER3, ODF2L, C4BPB, FSIP2, AC073333.1, KCNJ6, THAP6

Transcription factor: TFAP4 (transcription factor AP-4)
